GO term: clathrin coat of trans-Golgi network vesicle
Species: Canis lupus familiaris
Database: Gene Ontology annotations
Description: A clathrin coat found on a vesicle of the trans-Golgi network.
Identifier: GO:0030130
Synonyms: clathrin coat of TGN vesicle
Parent terms: is a clathrin vesicle coat; part of Golgi apparatus; part of trans-Golgi network transport vesicle membrane
Child terms with annotated genes: AP-1 adaptor complex (9)
Aspect: cellular component
Evidence codes: IBA biological aspect of ancestor; IEA electronic annotation

Genes annotated directly (1):
- SYNRG (synergin gamma): part of, IBA; IEA

Genes annotated directly: part of, IEA (4):
CLTA, CLTB, CLTC, CLTCL1

Further genes annotated to more specific terms (9):
- AP1S1 (adaptor related protein complex 1 subunit sigma 1)
- SLC18A3 (solute carrier family 18 member A3)
- PHLPP2 (PH domain and leucine rich repeat protein phosphatase 2)
- CLBA1 (clathrin binding box of aftiphilin containing 1)
- AFTPH (aftiphilin)
- AP1G2 (adaptor related protein complex 1 subunit gamma 2)
- LOC119868747 (AP-1 complex subunit sigma-2-like)
- AP1M2 (adaptor related protein complex 1 subunit mu 2)
- AP1S2 (adaptor related protein complex 1 subunit sigma 2)
